Set: mll1 complex
Species: Homo sapiens
Database: Harmonizome dataset GO Cellular Component Annotations
Description: A protein complex that can methylate lysine-4 of histone H3. MLL1/MLL is the catalytic methyltransferase subunit, and the complex also contains the core components ASH2L, HCFC1/HCF1 WDR5 and RBBP5. (Gene Ontology, GO_0071339)
Link: http://amigo.geneontology.org/amigo/term/GO:0071339
Set type: cellular component
Association: gene-cellular component associations from curated gene annotations
Measurement: association by literature curation

Genes (27):
MAX, PRPF31, SENP3, KAT8, INO80C, KMT2A, PELP1, TAF7, RBBP5, WDR5, TAF4, TEX10, TAF6, E2F6, TAF9, LAS1L, RNF2, HCFC1, PHF20, MGA, CHD8, KANSL1, MCRS1, TAF1, BACC1,
RUVBL2, RUVBL1
